TDRD1 (Homo sapiens): relations recorded in curated interaction databases

TDRD1 interacts with BMI1 (BioGRID) [PMID 24457600]; EZH2 (BioGRID) [PMID 24457600]; FYN (IntAct) [PMID 17474147]; LEMD3 (IntAct/BioGRID) [PMID 24981860]; PLCG1 (IntAct) [PMID 17474147]; PPME1 (BioGRID) [PMID 19156129]; RNF2 (BioGRID) [PMID 24457600]; TFCP2 (IntAct/BioGRID) [PMID 25416956].